Organism: Homo sapiens
Source: DSigDB
Evidence: PubChem bioassay activity

Targets (3):
- CYP2D6 (cytochrome P450 family 2 subfamily D member 6 (gene/pseudogene)): Potency 31.6228 uM
- DRD1 (dopamine receptor D1): Potency 3.6626 uM
- EHMT2 (euchromatic histone lysine methyltransferase 2): Potency 29.9349 uM

Compound: pirenzepine
